Set: TG(20:2n6/20:2n6/22:5(4Z,7Z,10Z,13Z,16Z))
Species: Homo sapiens
Database: Harmonizome dataset HMDB Metabolites of Enzymes
Link: http://www.hmdb.ca/metabolites/HMDB53490
Set type: metabolite
Association: protein-metabolite associations by manual literature curation
Measurement: association by literature curation

Genes (34):
APOC3, APOA5, CD36, APOE, P4HB, PNLIP, LIPF, CPT1A, CPT1B, PNLIPRP2, MTTP, APOA1, PNLIPRP1, CPT2, CES1, LIPC, LIPG, MOGAT1, PNPLA4, APOB, PLB1, DGAT1, PNPLA3, LIPA, SLC27A1,
CETP, MGLL, MOGAT2, LIPE, APOA4, CEL, LPL, DGAT2, MOGAT3
